MRS7469
Homo sapiens, Probes & Drugs

Targets (7):
- CHRM3 (cholinergic receptor muscarinic 3): biochemical pActivity 5.52
- HTR2C (5-hydroxytryptamine receptor 2C): biochemical pActivity 6.52
- TSPO (translocator protein): biochemical pActivity 5.53
- ADORA1 (adenosine A1 receptor): agonist; biochemical pActivity 8.05; cellular pActivity 8.05
- ADORA3 (adenosine A3 receptor): cellular pActivity 6.21
- SLC6A3 (solute carrier family 6 member 3): biochemical pActivity 5.32
- HTR2B (5-hydroxytryptamine receptor 2B): biochemical pActivity 6.85
